Organism: Homo sapiens
Source: Enrichr library Orphanet Augmented 2021
Set type: genes associated with a disease
Resource: http://www.orphadata.org/

Genes (101):
- CASP4 (caspase 4)
- IFI44 (interferon induced protein 44)
- CASP1 (caspase 1)
- IRAK4 (interleukin 1 receptor associated kinase 4)
- TAPBPL (TAP binding protein like)
- SHFL (shiftless antiviral inhibitor of ribosomal frameshifting)
- TCIRG1 (T cell immune regulator 1, ATPase H+ transporting V0 subunit a3)
- RAC2 (Rac family small GTPase 2)
- TRIM38 (tripartite motif containing 38)
- SAMD9L (sterile alpha motif domain containing 9 like)
- GIMAP2 (GTPase, IMAP family member 2)
- STK17B (serine/threonine kinase 17b)
- TAPBP (TAP binding protein)
- PSME1 (proteasome activator subunit 1)
- EVI2B (ecotropic viral integration site 2B)
- TRIM21 (tripartite motif containing 21)
- CASP8 (caspase 8)
- ZNFX1 (zinc finger NFX1-type containing 1)
- OAS1 (2'-5'-oligoadenylate synthetase 1)
- TNFAIP8 (TNF alpha induced protein 8)
- PHF11 (PHD finger protein 11)
- ERAP1 (endoplasmic reticulum aminopeptidase 1)
- TEP1 (telomerase associated protein 1)
- ZNF600 (zinc finger protein 600)
- ETV6 (ETS variant transcription factor 6)
- LY75 (lymphocyte antigen 75)
- ELF1 (E74 like ETS transcription factor 1)
- CRYBG1 (crystallin beta-gamma domain containing 1)
- TRIM22 (tripartite motif containing 22)
- SQOR (sulfide quinone oxidoreductase)
- BTN3A3 (butyrophilin subfamily 3 member A3)
- CARD16 (caspase recruitment domain family member 16)
- PTPN22 (protein tyrosine phosphatase non-receptor type 22)
- APOBEC3G (apolipoprotein B mRNA editing enzyme catalytic subunit 3G)
- BTN3A1 (butyrophilin subfamily 3 member A1)
- RTP4 (receptor transporter protein 4)
- TNFRSF10A (TNF receptor superfamily member 10a)
- GBP3 (guanylate binding protein 3)
- TRIM5 (tripartite motif containing 5)
- TRIM34 (tripartite motif containing 34)
- UBA7 (ubiquitin like modifier activating enzyme 7)
- PARP4 (poly(ADP-ribose) polymerase family member 4)
- ERAP2 (endoplasmic reticulum aminopeptidase 2)
- TMEM154 (transmembrane protein 154)
- NMI (N-myc and STAT interactor)
- EDEM1 (ER degradation enhancing alpha-mannosidase like protein 1)
- SAMD9 (sterile alpha motif domain containing 9)
- IFIH1 (interferon induced with helicase C domain 1)
- PARP14 (poly(ADP-ribose) polymerase family member 14)
- PARP12 (poly(ADP-ribose) polymerase family member 12)
- TAP1 (transporter 1, ATP binding cassette subfamily B member)
- PLAAT4 (phospholipase A and acyltransferase 4)
- ZNF217 (zinc finger protein 217)
- OAS3 (2'-5'-oligoadenylate synthetase 3)
- MLKL (mixed lineage kinase domain like pseudokinase)
- DENND2D (DENN domain containing 2D)
- RIGI (RNA sensor RIG-I)
- GSDMD (gasdermin D)
- NLRC5 (NLR family CARD domain containing 5)
- FAM111A (FAM111 trypsin like peptidase A)
- DTX3L (deltex E3 ubiquitin ligase 3L)
- RBM43 (RNA binding motif protein 43)
- RAB27A (RAB27A, member RAS oncogene family)
- HSH2D (hematopoietic SH2 domain containing)
- DDX60L (DExD/H-box 60 like)
- TAP2 (transporter 2, ATP binding cassette subfamily B member)
- MOB1A (MOB kinase activator 1A)
- CGAS (cyclic GMP-AMP synthase)
- DDX60 (DExD/H-box helicase 60)
- TRIM56 (tripartite motif containing 56)
- APOL6 (apolipoprotein L6)
- RNF213 (ring finger protein 213)
- PSMB8 (proteasome 20S subunit beta 8)
- PARP10 (poly(ADP-ribose) polymerase family member 10)
- SP140 (SP140 nuclear body protein)
- IRF2 (interferon regulatory factor 2)
- SLFN13 (schlafen family member 13)
- MBNL1 (muscleblind like splicing regulator 1)
- SP140L (SP140 like nuclear body protein)
- MR1 (major histocompatibility complex, class I-related)
- IKBKE (inhibitor of nuclear factor kappa B kinase subunit epsilon)
- OAS2 (2'-5'-oligoadenylate synthetase 2)
- IFI35 (interferon induced protein 35)
- TRIM25 (tripartite motif containing 25)
- SP110 (SP110 nuclear body protein)
- ZC3HAV1 (zinc finger CCCH-type containing, antiviral 1)
- PSD4 (pleckstrin and Sec7 domain containing 4)
- B2M (beta-2-microglobulin)
- PTGER4 (prostaglandin E receptor 4)
- IL10RB (interleukin 10 receptor subunit beta)
- ARHGDIB (Rho GDP dissociation inhibitor beta)
- PSMB9 (proteasome 20S subunit beta 9)
- BIRC3 (baculoviral IAP repeat containing 3)
- SP100 (SP100 nuclear body protein)
- PARP9 (poly(ADP-ribose) polymerase family member 9)
- IRF1 (interferon regulatory factor 1)
- APOL3 (apolipoprotein L3)
- IQGAP1 (IQ motif containing GTPase activating protein 1)
- MYD88 (MYD88 innate immune signal transduction adaptor)
- LGALS8 (galectin 8)
- LPXN (leupaxin)

Gene set: Osteocraniostenosis ORPHA:2763
